# 15467184-Table2a

Organism: Homo sapiens
Source: Harmonizome dataset GeneSigDB Published Gene Signatures
Set type: PubMedID
Association: gene-PubMedID associations by PubMedID of publication reporting gene signature
Measurement: association by data aggregation

Genes (19):
COQ4, CYP4F12, DYNC1H1, ELF3, GMPPB, GTSE1, ID3, MADD, NDUFV1, NR2C1, NT5C, OS9, PMVK, PRSS21, SEZ6L2, SLC4A2, SPTAN1, TIMP1, UBC

Study: PMID:15467184
Link: http://genesigdb.org/genesigdb/signaturedetail.jsp?signatureId=15467184-Table2a
